DNAJC5B (Homo sapiens): relations recorded in curated interaction databases

DNAJC5B interacts with ADCY9 (BioGRID) [PMID 33957083]; ADD3 (BioGRID) [PMID 33957083]; ADGRL2 (BioGRID) [PMID 33957083]; ALG11 (BioGRID) [PMID 33961781]; ATP6V0A1 (BioGRID) [PMID 33957083]; BAG2 (BioGRID) [PMID 33957083]; BAG5 (BioGRID) [PMID 33957083]; BASP1 (BioGRID) [PMID 33957083]; BOLA2 (BioGRID) [PMID 33957083]; BOLA2B (BioGRID) [PMID 33957083]; BSG (BioGRID) [PMID 33957083]; CAV1 (BioGRID) [PMID 33957083]; CCDC8 (BioGRID) [PMID 33957083]; CDC42BPA (BioGRID) [PMID 33957083]; CDCA3 (BioGRID) [PMID 33957083]; CKAP4 (BioGRID) [PMID 33961781]; CPNE8 (BioGRID) [PMID 33957083]; DEPDC1B (BioGRID) [PMID 33957083]; DGCR2 (BioGRID) [PMID 33957083]; DLG1 (BioGRID) [PMID 33957083]; DNAJB1 (BioGRID) [PMID 33957083]; DNAJC7 (BioGRID) [PMID 33957083]; EFR3B (BioGRID) [PMID 33957083]; EPB41L5 (BioGRID) [PMID 33957083]; EPHA2 (BioGRID) [PMID 33957083].
DNAJC5B interacts with FAM131B (BioGRID) [PMID 33957083]; FAM83B (BioGRID) [PMID 33957083]; FERMT2 (BioGRID) [PMID 33957083]; FLOT2 (BioGRID) [PMID 33957083]; FTSJ1 (BioGRID) [PMID 33957083]; HSPA1A (BioGRID) [PMID 33957083]; HSPA1B (BioGRID) [PMID 33957083]; HSPA1L (BioGRID) [PMID 33957083]; HSPA2 (BioGRID) [PMID 33957083]; HSPA4 (BioGRID) [PMID 33957083]; HSPA7 (BioGRID) [PMID 33957083]; IFITM1 (BioGRID) [PMID 33961781]; JPH1 (BioGRID) [PMID 33957083]; LEMD3 (BioGRID) [PMID 33961781]; LLGL1 (BioGRID) [PMID 33957083]; LSR (BioGRID) [PMID 33957083]; MARCKS (BioGRID) [PMID 33957083]; MARCKSL1 (BioGRID) [PMID 33957083]; MARK2 (BioGRID) [PMID 33957083]; MARK3 (BioGRID) [PMID 33957083]; NCAPD2 (BioGRID) [PMID 33961781]; NUCB1 (BioGRID) [PMID 33957083]; OCLN (BioGRID) [PMID 33957083]; OXSR1 (BioGRID) [PMID 33961781]; PDIA4 (BioGRID) [PMID 33957083].
DNAJC5B interacts with PIEZO1 (BioGRID) [PMID 33957083]; PIK3R2 (BioGRID) [PMID 33957083]; PPFIBP1 (BioGRID) [PMID 33957083]; RFC3 (BioGRID) [PMID 33961781]; ROR2 (BioGRID) [PMID 33957083]; RPL18A (BioGRID) [PMID 33957083]; RPL34 (BioGRID) [PMID 33957083]; RPS27A (BioGRID) [PMID 33957083]; SCAMP1 (BioGRID) [PMID 33957083]; SCAMP2 (BioGRID) [PMID 33957083]; SLC12A2 (BioGRID) [PMID 33957083]; SLC30A1 (BioGRID) [PMID 33957083]; SLC30A7 (BioGRID) [PMID 33961781]; SLC4A7 (BioGRID) [PMID 33957083]; SLC6A8 (BioGRID) [PMID 33957083]; SLC7A5 (BioGRID) [PMID 33957083]; SNAP23 (BioGRID) [PMID 33957083]; SNX6 (BioGRID) [PMID 33957083]; ST13 (BioGRID) [PMID 33957083]; STEAP3 (BioGRID) [PMID 33957083]; STIP1 (BioGRID) [PMID 33957083]; STUB1 (BioGRID) [PMID 33957083]; STX7 (BioGRID) [PMID 33957083]; TFCP2 (IntAct/BioGRID) [PMID 25416956]; TNFRSF10B (BioGRID) [PMID 33957083].
DNAJC5B interacts with TNFRSF6B (BioGRID) [PMID 33961781]; TRABD (BioGRID) [PMID 33957083]; VAMP7 (BioGRID) [PMID 33961781]; VANGL1 (BioGRID) [PMID 33957083]; VANGL2 (BioGRID) [PMID 33957083]; WDR6 (BioGRID) [PMID 33957083]; XPR1 (BioGRID) [PMID 33957083]; YES1 (BioGRID) [PMID 33957083]; ZDHHC13 (BioGRID) [PMID 33961781]; ZDHHC17 (BioGRID) [PMID 33961781].